microRNA set: HDAC7
Species: Homo sapiens
Database: miEAA, miRTarBase mature

microRNAs (18):
hsa-miR-1203, hsa-miR-1910-5p, hsa-miR-4676-5p, hsa-miR-455-3p, hsa-miR-5193, hsa-miR-3944-5p, hsa-miR-7157-3p, hsa-miR-6737-3p, hsa-miR-149-5p, hsa-miR-5008-3p, hsa-miR-6780a-3p, hsa-miR-575, hsa-miR-615-3p, hsa-miR-660-3p, hsa-miR-140-5p, hsa-miR-143-5p, hsa-miR-505-5p, hsa-miR-6889-3p
